Transcription factor: Edn1 (endothelin 1)
Species: Mus musculus
Database: TFLink, small- and large-scale evidence

Targets (1):
- Ren1 (renin 1 structural)
